Organism: Homo sapiens
Source: Rat Genome Database disease ontology annotations
Evidence codes: EXP inferred from experiment; IAGP association of genotype and phenotype; IDA direct assay; IEP expression pattern; ISO sequence orthology; ISS sequence or structural similarity

Genes annotated directly (27):
- CCL4 (C-C motif chemokine ligand 4): IEP PMID:20575639
- MUC16 (mucin 16, cell surface associated): IEP PMID:22089171
- IFNG (interferon gamma): ISO PMID:17525184
- TGM1 (transglutaminase 1): EXP from CTD PMID:16146918
- IL1RN (interleukin 1 receptor antagonist): IEP PMID:20508732
- CALML5 (calmodulin like 5): severity, IEP PMID:28918083
- MUC5B (mucin 5B, oligomeric mucus/gel-forming): ISO PMID:23272068
- MUC5AC (mucin 5AC, oligomeric mucus/gel-forming): IEP PMID:23538614; ISO PMID:21283525; ISO PMID:23272068; 1 more | treatment, IDA PMID:17982500; ISO PMID:19415319
- C3 (complement C3): severity, IEP PMID:28918083
- IL1B (interleukin 1 beta): IAGP PMID:22128229
- CCL20 (C-C motif chemokine ligand 20): treatment, ISO PMID:23702781
- CCR2 (C-C motif chemokine receptor 2): ISO PMID:19597109
- TLR2 (toll like receptor 2): IEP PMID:22025895; ISO PMID:23372055
- CCR5 (C-C motif chemokine receptor 5): IEP PMID:16682594
- ADIPOQ (adiponectin, C1Q and collagen domain containing): treatment, ISO PMID:23211823
- ANXA1 (annexin A1): IEP PMID:23201116
- COL5A1 (collagen type V alpha 1 chain): IAGP from ClinVar PMID:25741868
- TNF (tumor necrosis factor): treatment, ISO PMID:23211823
- TLR3 (toll like receptor 3): ISO PMID:23372055
- SOD1 (superoxide dismutase 1): ISO PMID:24168989; ISS from MouseDO
- MMP3 (matrix metallopeptidase 3): ISO PMID:22590618
- HSPA4 (heat shock protein family A (Hsp70) member 4): ISO PMID:22355243
- IL6 (interleukin 6): susceptibility, IAGP PMID:18419107
- MUC1 (mucin 1, cell surface associated): IAGP PMID:18619437; IEP PMID:22089171
- IL10 (interleukin 10): IEP PMID:23752063
- TLR4 (toll like receptor 4): IEP PMID:23372055; ISO PMID:23372055
- TGFB1 (transforming growth factor beta 1): EXP from CTD PMID:22194977

Genes annotated directly: ISS from MouseDO (4):
- AQP5 (aquaporin 5)
- FAR2 (fatty acyl-CoA reductase 2)
- PLTP (phospholipid transfer protein)
- AWAT2 (acyl-CoA wax alcohol acyltransferase 2)

Shown not to apply (1):
- IL1B : no association, IAGP PMID:22128229

Further genes annotated to more specific terms (67):
ADSS1, AFG3L2, AIRE, APOE, BDNF, BST2, CA1, CA2, CAST, CCR7, CD40LG, CRP, CTLA4, CYP19A1, CYP1A1, DGKQ, E2F1, FAS, FCGR2A, GDNF, GTF2I, HLA-DQA1, HLA-DQB1, HLA-DRB1, HMOX1,
HNRNPH1, ICAM1, ID3, IL12A, IL13, IL17A, IL18, IL2, IL23R, IL2RA, IL4, IRAK1BP1, ITSN2, LTA, MAP3K14, MMP9, MUC19, MUC4, NCF1, NEFL, NFKBIA, NRTN, PHIP, PON1, PRDM1,
PTPN22, PTTG1, REG1A, RORC, SACK1H, SATB1, SCN8A, SELP, ST14, STAT4, THBS1, TNFAIP3, TNFSF13B, TNIP1, TRAF3IP2, VIM, VIP

Disease: dry eye syndrome
A lacrimal apparatus disease that is characterized by persistent irritation or burning of the coreneal surface.
Identifier: DOID:10140
Synonyms: dry eye disease; dry eye syndromes; tear film insufficiency
Parent terms: is a lacrimal apparatus disease
Child terms with annotated genes: Sjogren's syndrome (72); keratoconjunctivitis sicca (11)
